phospholipase C-activating G protein-coupled acetylcholine receptor signaling pathway
Rattus norvegicus, Gene Ontology annotations

A phospholipase C-activating G protein-coupled receptor signaling pathway initiated by acetylcholine binding to its receptor on the surface of a target cell, and ending with the regulation of a downstream cellular process, e.g. transcription.

Identifier: GO:0007207
Synonyms: activation of phospholipase C activity by muscarinic acetylcholine receptor signalling pathway; muscarinic receptor signaling pathway via activation of PLC; phospholipase C-activating G-protein coupled acetylcholine receptor signaling pathway
Parent terms: is a phospholipase C-activating G protein-coupled receptor signaling pathway; is a G protein-coupled acetylcholine receptor signaling pathway
Aspect: biological process
Evidence codes: IEA electronic annotation; ISO sequence orthology

Genes annotated directly (2):
- Anxa7 (annexin A7): acts upstream of or within positive effect, ISO
- Plcb1 (phospholipase C beta 1): involved in, IEA; ISO

Genes annotated directly: involved in, ISO (6):
Gna11, Itpr1, Chrm3, Stim1, Gnaq, Prkcb
